Ubxn2b
Mus musculus, miEAA, miRTarBase mature

microRNAs (10):
- mmu-miR-450b-5p
- mmu-miR-297b-5p
- mmu-miR-5123
- mmu-miR-466q
- mmu-miR-1199-5p
- mmu-miR-297a-5p
- mmu-miR-1900
- mmu-miR-129-5p
- mmu-miR-686
- mmu-miR-297c-5p
